Organism: Homo sapiens
Source: DISEASES (Jensen lab), knowledge channel; confidence from 1 to 5

Genes annotated directly: confidence 5, MedlinePlus (5):
AARS1, CREBBP, EP300, LMX1B, PIK3CA

Term: ICD10:Q872
